Gene set: PMC5838208-12539 2018 285 MOESM2 ESM.xlsx-TSS regions-Up Methylated TSS Regions
Species: Homo sapiens
Database: Enrichr library Rummagene signatures
Study: PMC5838208
Set type: gene sets mined from supplementary tables of open-access papers
Resource: https://rummagene.com/

Labelled up (489):
PRDM5, ANKMY1, ELAVL2, CCL4L1, OXT, UGT1A8, OR8K3, SPATA31A3, LEP, MTCL1, CRISP2, H2BC26, UNC80, ADCY7, PCDHGA4, CEP126, KCNK2, ZNF454, MYCT1, FOXD4L6, FOXD4, MFSD6L, GRIK1, MPL, HTRA4,
ANGPT2, OR6C75, ID4, PTCHD3, RIN2, IL2, GPR26, DSG2, HOXD9, PCDHGA3, UPB1, MYOD1, RSPH10B2, OR1S1, OR7A2P, PID1, GRIA4, RSPH6A, IZUMO1, FGF12, OTOL1, MFSD1, OR5H15, CLVS2, MAGEB2,
TMEM125, HFE, MTUS2, CHST9, TBC1D12, TDRD5, ASCL1, SCN1A, NKAPL, CERS3, RASEF, SPATA31C2, CXCR6, ASXL3, OR14L1, UGT8, OR5H1, WNT2, PCDHGB4, PCDHAC1, CACNA2D3, FIGLA, TRDMT1, KCNH5, VN1R5,
CTAGE6, GNMT, CCL4L2, BORCS7, RTKN, PCDH8, SCGN, GABRA4, OR2L5, NRIP2, PAMR1, AGBL4, KCNH7, UGT3A2, BARHL2, KLHL31, R3HDM2, SLC51A, LYZL6, TIE1, NSD1, CXCL5, TMEM132C, PRSS50, PRLHR,
SYT10, SPINK1, GPR75, CFAP44, PLEK2, IGSF10, PKP2, ZNF107, CRB3, LRRTM1, FOXD4L3, WNT5A, CYP26C1, GLIPR2, KLF1, TMEM132D, NUP210L, GAL3ST3, VWF, TVP23A, GTF2A1L, OR5H8, ZNF722, ZBTB8B, PTPN20,
RANBP3L, TAGLN, CACNA1E, CCDC30, CKMT2, RIPOR2, ZIC1, NLRP2, ZNF121, SLC6A8, LHFPL3, VN1R17P, LCE1B, PARVA, ABCA9, CYP2C18, PDZRN3, SLC35G1, DHX32, TEK, FAM124A, FANCD2OS, RNF180, CDH8, ZNF99,
DNALI1, IFI44L, NKX2-6, SIAH3, LOXL1, FAM219B, FOXD4L1, CNTN1, GASK1B, CCDC196, TRPC6, HOXD10, DDX43, CD27, IFNLR1, KHDC3L, MOV10L1, CXCL6, MAGI2, TSPAN12, ZPBP2, ECT2, SH2D7, AQP7B, NNAT,
CTF1, CDH1, FRRS1L, VGLL2, AURKC, EYA4, MIPOL1, NCKAP1, DRD5, SYCE1, SPACA1, COBL, MLANA, NRK, PRDM8, RSPH10B, CADPS, DNAH1, KRTCAP3, SLIT2, OR1S2, MTMR7, MARCHF11, OR2L2, CCDC81,
TACR3, SPATA31A7, CTAGE4, STON2, ISL1, ITGB6, RAD51AP2, PCDHGA8, NOL4, LCE1E, ADAM12, ACOX2, ZNF804B, SNAP91, GRAMD2A, GALNT13, CTAGE1, RPE65, SYT9, ZNF208, LAD1, OR9A2, CTAGE9, ZFP14, PCDHGA6,
OR4K1, MARVELD3, TANC2, KCNA4, DIO3, KRT72, CELF4, ZNF106, GRIK2, LRIG3, SEC14L2, TMPRSS2, SLC25A52, KRT7, COL26A1, UCN, OR1C1, ZNF506, TFAP2E, CLDN11, SLC6A3, DOK6, GRM7, CD8B2, H2AC25,
CTAGE15, KCNG2, ZNF679, TLL1, OR2L3, POU4F2, SYN2, CYP2E1, SGIP1, OPRK1, FOXI2, PCDHGA5, UNC5D, ST6GALNAC5, FOXG1, REC8, SLC15A5, FOXD4L5, L1TD1, HOOK1, IRF6, NAT8B, HORMAD2, GDF2, ZIC5,
RGS22, RFX6, MAGEB4, PCDHB3, LUZP2, TDRP, RHD, UGT3A1, OR52N5, KCNE4, REP15, UGT1A9, DMRTA1, SPRED3, UGT1A10, SALL4, CATSPERT, PRR23C, MINDY4, TAS2R41, KLB, HOXD1, MAGEB1, PCDHA10, TAL1,
CBLN4, CRNN, HTR1B, RYR2, FRZB, GRHL2, MSMP, PSMA8, TLN2, PKDREJ, PYGO1, KCTD11, NYX, DPP6, SPATA31A5, CRHBP, CNGA4, OR52H1, ARHGAP32, LMTK1, OR2T12, CABCOCO1, TMEM204, AQP7, TLX3,
DBX2, RYR3, STAC3, LRRC3B, ZFP42, FAXDC2, PLCXD3, RWDD3, ABAT, GBX2, TJP1, FOXD4L4, CRYBA1, CMYA5, KCNN2, CABLES1, KCNV1, GPR158, SPON2, IHO1, FOXR1, DEFA5, CCDC152, PCDH10, BLCAP,
AFDN, TSSK4, HKDC1, MTX3, TMPRSS11A, KNSTRN, NALF1, SLC38A4, COL25A1, ADRA1A, SLC25A2, PHYHIPL, VSTM4, ZNF486, SULT4A1, MPHOSPH9, UNC5C, ST6GAL2, VWC2, SLC25A21, SPATA31E1, FASLG, DSC3, IRX1, OR5H2,
CD164L2, MIA2, PTGDR, ABCA8, NELL2, AVP, GYPE, CNKSR1, CHRNB4, TAAR8, FIGN, EPHA5, FGL1, SCG5, OR2T33, TMPRSS12, SLC6A15, SIMC1, ZNF735, EQTN, LRATD1, IRX2, KCNK1, SLC25A51, ZNF91,
PCDHA8, PGAP4, PRR23B, CD8B, ENPP5, GSTT1, ALOX15B, DPM2, NAT8, OR2T8, SRD5A2, CYP2C9, MTNR1B, PCDH17, FEZF1, TBX20, OR51D1, SELENOP, APOC1, SCARF1, TRPA1, GALNT5, OR2L8, SPATA31C1, LRRTM2,
MTNR1A, OR1B1, CCL4, ZNF880, OR10P1, DLEU7, CLCN7, NAALAD2, AMT, HHIPL2, RNASE10, TTR, PATE2, VSTM2A, GYPA, CC2D2A, GALNT17, RHCE, AQP7P3, SLC5A2, ZFP2, PCDHGB5, PRR23A, NYNRIN, SPATA31A1,
CLEC3B, CFAP100, ENTPD3, LCE1C, FGF7, GYPB, GJD2, SPATA31A6, SLC30A4, SOX11, XKR6, TSPYL5, TERT, NOS3, PROX1, CLIP3, CTAGE8, ZNF729, PCDHA6, PLA2R1, LACTB, PSAT1, OR14A16, UGT1A7, PTPRZ1,
UTS2, CYP2C19, GDA, NETO1, RIC3, NEFM, ZNF354C, ATP9A, PP2D1, ETV1, FAT3, NTRK2, FBXL7, NLRP7
